# transcription elongation factor activity

Organism: Saccharomyces cerevisiae S288C
Source: Gene Ontology annotations
Aspect: molecular function
Evidence codes: EXP inferred from experiment; IBA biological aspect of ancestor; IDA direct assay; IMP mutant phenotype

A molecular function that stimulates the elongation properties of the RNA polymerase during the elongation phase of transcription. A subclass of transcription elongation factors enable the transition from transcription initiation to elongation, while another class rescue stalled RNA polymerases.

Genes annotated directly (3):
- TEN1 (Ten1p): enables, IMP PMID:31006804
- DST1 (transcription elongation factor DST1): enables, EXP PMID:15767671; IBA
- ULP2 (SUMO protease ULP2): enables, IDA PMID:31313851

Complexes and other annotated entities (1):
- PAF1 complex: enables, IMP (part of transcription elongation by RNA polymerase I) PMID:40398673

Identifier: GO:0003711
Parent terms: is a transcription regulator activity
